Organism: Homo sapiens
Source: DSigDB
Evidence: PubChem bioassay activity

Targets (3):
- CYP2C19 (cytochrome P450 family 2 subfamily C member 19): Potency 1.9953 uM
- CYP2C9 (cytochrome P450 family 2 subfamily C member 9): Potency 3.9811 uM
- CYP2D6 (cytochrome P450 family 2 subfamily D member 6 (gene/pseudogene)): Potency 7.9433 uM

Compound: N-OMEGA-PROPYL-L-ARGININE
